MP_OSTIUM_PRIMUM_ATRIAL_SEPTAL_DEFECT
Mus musculus, MSigDB 2026.2.Mm, Mammalian Phenotype Ontology

interatrial communication (atrial septal defect) through the most anterior and inferior aspect of the atrial septum

Exact source: MP:0010404

Members (17):
- Bmp4 (bone morphogenetic protein 4)
- Ccn1 (cellular communication network factor 1)
- Chtop (chromatin target of PRMT1)
- Cited2 (Cbp/p300-interacting transactivator, with Glu/Asp-rich carboxy-terminal domain, 2)
- Dnah11 (dynein, axonemal, heavy chain 11)
- Epha3 (Eph receptor A3)
- Fbln1 (fibulin 1)
- Flna (filamin, alpha)
- Gja5 (gap junction protein, alpha 5)
- Nr1d2 (nuclear receptor subfamily 1, group D, member 2)
- Pdzk1 (PDZ domain containing 1)
- Ryr1 (ryanodine receptor 1, skeletal muscle)
- Sh3pxd2a (SH3 and PX domains 2A)
- Tbx5 (T-box 5)
- Tgfb2 (transforming growth factor, beta 2)
- Tll1 (tolloid-like)
- Zfpm2 (zinc finger protein, multitype 2)
